Gene set: CDT1
Species: Homo sapiens
Database: Harmonizome dataset NURSA Protein-Protein Interactions
Description: chromatin licensing and DNA replication factor 1. The protein encoded by this gene is involved in the formation of the pre-replication complex that is necessary for DNA replication. The encoded protein can bind geminin, which prevents replication and may function to prevent this protein from initiating replication at inappropriate origins. Phosphorylation of this protein by cyclin A-dependent kinases results in degradation of the protein. [provided by RefSeq, Mar 2011] (NCBI Entrez Gene Database, 81620)
Link: http://www.ncbi.nlm.nih.gov/gene/81620
Set type: interacting protein
Association: protein-protein associations by co-occurrence of proteins in complexes recovered using IP-MS
Measurement: protein complex by immuno-precipitation followed by mass spectrometry

Genes (8):
GMNN PHF3 NPAT MAGEH1 DDX27 PPP2R3B SLX4 ACLY
